GO term: positive regulation of neuron migration
Species: Canis lupus familiaris
Database: Gene Ontology annotations
Description: Any process that activates or increases the frequency, rate or extent of neuron migration.
Identifier: GO:2001224
Synonyms: positive regulation of neuron chemotaxis; positive regulation of neuronal migration
Parent terms: is a positive regulation of cell migration; is a regulation of neuron migration
Regulates: positively regulates neuron migration
Aspect: biological process
Evidence codes: IBA biological aspect of ancestor; IEA electronic annotation; ISS sequence or structural similarity

Genes annotated directly (5):
- ARHGEF2 (Rho/Rac guanine nucleotide exchange factor 2): involved in, IEA; ISS
- NSMF (NMDA receptor synaptonuclear signaling and neuronal migration factor): involved in, IBA; IEA
- PLAA (phospholipase A2 activating protein): involved in, IBA; IEA
- RAPGEF2 (Rap guanine nucleotide exchange factor 2): involved in, ISS
- SHTN1 (shootin 1): involved in, IBA; IEA

Genes annotated directly: involved in, IEA (5):
- DAB2IP (DAB2 interacting protein)
- KIF20B (kinesin family member 20B)
- NIPBL (NIPBL cohesin loading factor)
- SEMA6A (semaphorin 6A)
- ZNF609 (zinc finger protein 609)
